# ULIT_128, allen brain

Organism: Homo sapiens
Source: Human Reference Atlas ASCT+B tables
Organ: allen brain
References: Siletti, Kimberly et al. 2022. "Transcriptomic diversity of cell types across the adult human brain." bioRxiv. https://doi.org/10.1101/2022.10.12.511898; https://doi.org/10.1101/2022.10.12.511898

Gene markers (4):
- COL5A2 (collagen type V alpha 2 chain)
- LAMA2 (laminin subunit alpha 2)
- LINC02055 (long independently transcribed non-coding RNA 2055)
- RP11-387P12.1

Located in: cerebral cortex
